Organism: Homo sapiens
Source: Harmonizome dataset GeneRIF Biological Term Annotations
Set type: biological term
Association: gene-biological term associations from literature-supported statements describing functions of genes
Measurement: association by literature curation

Genes (8):
- FLT1 (fms related receptor tyrosine kinase 1)
- KDR (kinase insert domain receptor)
- MTHFR (methylenetetrahydrofolate reductase)
- NGF (nerve growth factor)
- PTPA (protein phosphatase 2 phosphatase activator)
- SELP (selectin P)
- SOD1 (superoxide dismutase 1)
- VEGFA (vascular endothelial growth factor A)

Set: ramifications
